Monocyte, Stomach, Gastric Adenocarcinoma
Homo sapiens, CellMarker 2.0

Cell Ontology: CL:0000576
Papers: Single-cell profiling of infiltrating B cells and tertiary lymphoid structures in the TME of gastric adenocarcinomas. Oncoimmunology 2021 (PMID 34513317)
Tissue: Stomach
Condition: Gastric Adenocarcinoma

Marker genes (1):
- CD14 (CD14 molecule): experiment (PMID 34513317)
